# Histone Modifications

Organism: Homo sapiens
Source: miEAA, miRPathDB WikiPathways mature

microRNAs (47):
- hsa-miR-6835-5p
- hsa-miR-708-5p
- hsa-miR-6766-5p
- hsa-miR-1261
- hsa-miR-299-5p
- hsa-miR-1276
- hsa-miR-28-5p
- hsa-miR-92a-1-5p
- hsa-miR-6846-3p
- hsa-miR-5004-3p
- hsa-miR-1238-5p
- hsa-miR-760
- hsa-miR-27b-3p
- hsa-miR-1293
- hsa-miR-214-3p
- hsa-miR-6745
- hsa-miR-1227-5p
- hsa-miR-484
- hsa-miR-4758-5p
- hsa-miR-6759-5p
- hsa-miR-299-3p
- hsa-miR-6859-3p
- hsa-miR-6748-5p
- hsa-miR-8057
- hsa-miR-4507
- hsa-miR-3134
- hsa-miR-363-5p
- hsa-miR-5585-3p
- hsa-miR-659-3p
- hsa-miR-5693
- hsa-miR-4259
- hsa-miR-34a-5p
- hsa-miR-26a-5p
- hsa-miR-3940-5p
- hsa-miR-6793-5p
- hsa-miR-629-5p
- hsa-miR-27a-3p
- hsa-miR-6864-5p
- hsa-miR-4766-5p
- hsa-miR-146a-3p
- hsa-miR-4512
- hsa-miR-4483
- hsa-miR-6756-5p
- hsa-miR-4660
- hsa-miR-6822-3p
- hsa-miR-3171
- hsa-miR-6789-5p
